Organism: Homo sapiens
Source: Enrichr library Rummagene transcription factors
Set type: gene sets mined from supplementary tables of open-access papers
Resource: https://rummagene.com/

Genes (22):
TFEB TBK1 SYCP1 SYT17 TAP1 THBS1 TICAM2 TGFB2 TANK TFE3 SYK TAP2 TAB1 THY1 TAPBP TCF7 TBX21 TICAM1 TFRC TAL1 TGFB1 THBD

Gene set: PMC10238838-mmc4.pdf-132-STAT6 STAT6
Study: PMC10238838
